# NONMMUG027517

Organism: Mus musculus
Source: miEAA, NPInter mature

microRNAs (2):
mmu-miR-543-3p mmu-miR-384-3p
